# lymphocyte differentiation

Organism: Gallus gallus
Source: Gene Ontology annotations
Aspect: biological process
Evidence codes: IEA electronic annotation

The process in which a relatively unspecialized precursor cell acquires specialized features of a lymphocyte. A lymphocyte is a leukocyte commonly found in the blood and lymph that has the characteristics of a large nucleus, a neutral staining cytoplasm, and prominent heterochromatin.

Genes annotated directly (2):
- IKZF1 (IKAROS family zinc finger 1): involved in, IEA
- RELA (RELA proto-oncogene, NF-kB subunit): involved in, IEA

Further genes annotated to more specific terms (93):
- A0A8V0XN35
- A0A8V0XY91
- A0A8V0YTA4
- A0A8V0YZ20
- A0A8V0YZA1
- A0A8V0YZN7
- A0A8V0YZP4
- A0A8V0YZS7
- A0A8V0YZX2
- A0A8V0YZX3
- A0A8V0Z0H2
- A0A8V0Z0Z1
- A0A8V0Z212
- A0A8V0Z6S0
- A0A8V0Z7M0
- ADAM17 (ADAM metallopeptidase domain 17)
- ADGRG3 (adhesion G protein-coupled receptor G3)
- ANXA1 (annexin A1)
- ASCL2 (achaete-scute family bHLH transcription factor 2)
- ATF2 (activating transcription factor 2)
- BCL6 (BCL6 transcription repressor)
- CD28 (CD28 molecule)
- CD3D (CD3 delta subunit of T-cell receptor complex)
- CD3E (CD3 epsilon subunit of T-cell receptor complex)
- CD79B (CD79b molecule)
- CD8A (CD8A molecule)
- CDH17 (cadherin 17)
- CHD7 (chromodomain helicase DNA binding protein 7)
- DLL4 (delta like canonical Notch ligand 4)
- ENTPD7 (ectonucleoside triphosphate diphosphohydrolase 7)
- EOMES (eomesodermin)
- FADD (Fas associated via death domain)
- FLT3 (fms related tyrosine kinase 3)
- FOXN1 (forkhead box N1)
- GATA3 (GATA binding protein 3)
- GLI3 (GLI family zinc finger 3)
- GPHRB (golgi pH regulator B)
- HDAC4 (histone deacetylase 4)
- IKZF3 (IKAROS family zinc finger 3)
- IL10 (interleukin 10)
- IL12B (interleukin 12B)
- IRF4 (interferon regulatory factor 4)
- ITK (IL2 inducible T-cell kinase)
- JAG2 (jagged canonical Notch ligand 2)
- KIT (KIT proto-oncogene, receptor tyrosine kinase)
- KMT2A (lysine methyltransferase 2A)
- LCK (LCK proto-oncogene, Src family tyrosine kinase)
- LEPR (leptin receptor)
- LFNG (LFNG O-fucosylpeptide 3-beta-N-acetylglucosaminyltransferase)
- LMBR1L (limb development membrane protein 1 like)
- LOC100857817 (T-cell surface glycoprotein CD8 alpha chain-like)
- LOC107049158 (T-cell surface glycoprotein CD8 alpha chain-like)
- LOC107049168 (T-cell surface glycoprotein CD8 alpha chain-like)
- LOC107053306 (T-cell surface glycoprotein CD8 alpha chain-like)
- LOC107053324 (T-cell surface glycoprotein CD8 alpha chain-like)
- LOC121106473 (T-cell surface glycoprotein CD8 alpha chain-like)
- LOC121106480 (T-cell surface glycoprotein CD8 alpha chain-like)
- LOC121110775 (T-cell surface glycoprotein CD8 alpha chain-like)
- LOC121110778 (T-cell surface glycoprotein CD8 alpha chain-like)
- LOC121113232 (T-cell surface glycoprotein CD8 alpha chain-like)
- LOC121113234 (T-cell surface glycoprotein CD8 alpha chain-like)
- LOC124416945 (T-cell surface glycoprotein CD8 alpha chain-like)
- LOC124417056 (T-cell surface glycoprotein CD8 alpha chain-like)
- MTOR (mechanistic target of rapamycin)
- MYB (MYB proto-oncogene, transcription factor)
- NFIL3 (nuclear factor, interleukin 3 regulated)
- NFKBIZ (NFKB inhibitor zeta)
- NHEJ1 (non-homologous end joining factor 1)
- PDP2 (pyruvate dehyrogenase phosphatase catalytic subunit 2)
- PIK3R1 (phosphoinositide-3-kinase regulatory subunit 1)
- PRR7 (proline rich 7, synaptic)
- PTPRC (protein tyrosine phosphatase, receptor type C)
- RABL3 (RAB, member of RAS oncogene family like 3)
- RAG1 (recombination activating 1)
- RAG2 (recombination activating gene 2)
- RHOH (ras homolog family member H)
- RSAD2 (radical S-adenosyl methionine domain containing 2)
- SH2D6 (SH2 domain containing 6)
- SHH (sonic hedgehog)
- SMC4 (structural maintenance of chromosomes 4)
- STAT4 (signal transducer and activator of transcription 4)
- TBX21 (T-box transcription factor 21)
- THEMIS (thymocyte selection associated)
- TNFSF8 (tumor necrosis factor superfamily member 8)
- TOP2B (topoisomerase (DNA) II beta)
- TOX (thymocyte selection associated high mobility group box)
- TPD52 (tumor protein D52)
- USP44 (ubiquitin specific peptidase 44)
- YY2 (YY2 transcription factor)
- ZBTB46 (zinc finger and BTB domain containing 46)
- ZBTB7B (zinc finger and BTB domain containing 7B)
- ZFP36L2 (ZFP36 like 2 zinc finger CCCH-type)
- ZNF131 (zinc finger protein 131)

Identifier: GO:0030098
Synonyms: lymphocyte cell differentiation; lymphocytic blood cell differentiation
Parent terms: is a lymphocyte activation; is a mononuclear cell differentiation
Child terms with annotated genes: natural killer cell differentiation (4); B cell differentiation (19); T cell differentiation (81)
